Gene list: syt11
Organism: Homo sapiens
Source: Harmonizome dataset GeneRIF Biological Term Annotations
Set type: biological term
Association: gene-biological term associations from literature-supported statements describing functions of genes
Measurement: association by literature curation
synaptotagmin XI. This gene is a member of the synaptotagmin gene family and encodes a protein similar to other family members that are known calcium sensors and mediate calcium-dependent regulation of membrane trafficking in synaptic transmission. The encoded protein is also a substrate for ubiquitin-E3-ligase parkin. The gene has previously been referred to as synaptotagmin XII but has been renamed synaptotagmin XI to be consistent with mouse and rat official nomenclature. [provided by RefSeq, Apr 2010] (NCBI Entrez Gene Database, 23208)

Genes (3):
SP1, SYT11, YY1
